Gene list: 12411319-Table3
Species: Homo sapiens
Database: Harmonizome dataset GeneSigDB Published Gene Signatures
Study: PMID:12411319
Link: http://genesigdb.org/genesigdb/signaturedetail.jsp?signatureId=12411319-Table3
Set type: PubMedID
Association: gene-PubMedID associations by PubMedID of publication reporting gene signature
Measurement: association by data aggregation

Genes (29):
AZU1 CD1E CD8B CELSR2 CLC COIL DHH DYRK2 ELK1 GPR12 HLF IFNAR1 KLF11 MTMR11 OGG1 PF4 PIK3CG PPBP PRG2 PRKAR2A PTCH1 PTPRS STAT2 TP63 TRAF6
UPK3A ZHX3 ZMYM3 ZNF117
